Lewis blood group biosynthesis
Rattus norvegicus, Reactome, Enrichment Map gene sets

Identifier: 10187011
Note: members projected from human orthologs

Genes (13):
- B4galnt2 (beta-1,4-N-acetyl-galactosaminyl transferase 2)
- B3galt2 (Beta-1,3-galactosyltransferase 2)
- B3galt5 (Beta-1,3-galactosyltransferase 5)
- B3galt1 (Beta-1,3-galactosyltransferase 1)
- Fut9 (fucosyltransferase 9)
- St3gal4 (ST3 beta-galactoside alpha-2,3-sialyltransferase 4)
- Fut7 (fucosyltransferase 7)
- B3galt4 (Beta-1,3-galactosyltransferase 4)
- St3gal6 (ST3 beta-galactoside alpha-2,3-sialyltransferase 6)
- Fut4 (fucosyltransferase 4)
- St6galnac6 (ST6 N-acetylgalactosaminide alpha-2,6-sialyltransferase 6)
- Fut2 (fucosyltransferase 2)
- St3gal3 (ST3 beta-galactoside alpha-2,3-sialyltransferase 3)
